# TG(22:4(7Z,10Z,13Z,16Z)/20:4(8Z,11Z,14Z,17Z)/22:5(7Z,10Z,13Z,16Z,19Z))

Organism: Homo sapiens
Source: Harmonizome dataset HMDB Metabolites of Enzymes
Set type: metabolite
Association: protein-metabolite associations by manual literature curation
Measurement: association by literature curation

Genes (34):
APOA1, APOA4, APOA5, APOB, APOC3, APOE, CD36, CEL, CES1, CETP, CPT1A, CPT1B, CPT2, DGAT1, DGAT2, LIPA, LIPC, LIPE, LIPF, LIPG, LPL, MGLL, MOGAT1, MOGAT2, MOGAT3,
MTTP, P4HB, PLB1, PNLIP, PNLIPRP1, PNLIPRP2, PNPLA3, PNPLA4, SLC27A1

Link: http://www.hmdb.ca/metabolites/HMDB54871
